Organism: Mus musculus
Source: MSigDB 2026.2.Mm, GO biological process

Members (14):
Six1, Cdc42, Edn2, Gna11, Plcb4, Edn1, Ednrb, Ptk2b, Crkl, Bcar3, Bcar1, Gna14, Ednra, Gnaq

Gene list: GOBP_ENDOTHELIN_RECEPTOR_SIGNALING_PATHWAY
endothelin receptor signaling pathway
Exact source: GO:0086100
